htr2c
Homo sapiens, Harmonizome dataset GeneRIF Biological Term Annotations

5-hydroxytryptamine (serotonin) receptor 2C, G protein-coupled. This gene encodes a seven-transmembrane G-protein-coupled receptor. The encoded protein responds to signaling through the neurotransmitter serotonin. The mRNA of this gene is subject to multiple RNA editing events, where adenosine residues encoded by the genome are converted to inosines. RNA editing is predicted to alter the structure of the second intracellular loop, thereby generating alternate protein forms with decreased ability to interact with G proteins. Abnormalities in RNA editing of this gene have been detected in victims of suicide that suffer from depression. In addition, naturally-occuring variation in the promoter and 5' non-coding and coding regions of this gene may show statistically-significant association with mental illness and behavioral disorders. Alternative splicing results in multiple different transcript variants. [provided by RefSeq, Jan 2015] (NCBI Entrez Gene Database, 3358)

Set type: biological term
Association: gene-biological term associations from literature-supported statements describing functions of genes
Measurement: association by literature curation

Genes (12):
- HTR1B (5-hydroxytryptamine receptor 1B)
- ABCB1 (ATP binding cassette subfamily B member 1)
- HTR2A (5-hydroxytryptamine receptor 2A)
- SNORD115@
- SLC6A4 (solute carrier family 6 member 4)
- MIR22 (microRNA 22)
- ADRB3 (adrenoceptor beta 3)
- HTR1A (5-hydroxytryptamine receptor 1A)
- CYP2D6 (cytochrome P450 family 2 subfamily D member 6 (gene/pseudogene))
- MTHFR (methylenetetrahydrofolate reductase)
- ANKK1 (ankyrin repeat and kinase domain containing 1)
- HTR2C (5-hydroxytryptamine receptor 2C)
